GOBP_PROTEIN_LOCALIZATION_TO_ADHERENS_JUNCTION
Homo sapiens, MSigDB 2026.2.Hs, GO biological process

protein localization to adherens junction

Exact source: GO:0071896

Members (6):
- ACTB (actin beta)
- DSG3 (desmoglein 3)
- MPP7 (MAGUK p55 scaffold protein 7)
- SCRIB (scribble planar cell polarity protein)
- TJP1 (tight junction protein 1)
- VCL (vinculin)
